# ZNF114 (zinc finger protein 114)

Organism: Homo sapiens
Source: ChEA3 tissue library, heart
Content: genes co-expressed with the factor in samples of this tissue

Co-expressed genes (300):
ARHGAP8, INPP5F, ZFR2, NEK2, SGO2, CLCN2, KLK10, GNG3, MTBP, DEF6, CD70, FAM161A, STAR, KCNAB3, ACTG1P9, CACNA1B, EEF1A1P4, FUT3, TRPV4, MAP3K15, RGS8, PCDHA9, RP11-52B19.10, SLC27A5, ELAPOR1,
TDRD12, FHDC1, LAX1, KRT8P11, CLLU1, AK7, CCL28, HSP90AA2P, SCML4, ANKRD36BP2, ACER3, SLC6A11, RPSAP69, AC083899.1, TTPA, B3GALT1, RNASE10, DISP1, CATSPERG, FAM9B, RP11-402K9.1, KRT18P59, OTOG, SPATA21, RPSAP5,
ETF1P2, UPP2, KCNV2, KLF2P4, SULT1C4, PKMP5, RAET1K, RP11-1016B18.1, CHIAP2, ZNF419, PDILT, GAPDHP20, GFRAL, AGGF1P3, RPL21P135, SHC1P2, USP9YP3, RP11-331G2.6, RP11-820K3.3, ARHGAP42P4, CPB2, EVPL, PATE1, TP53AIP1, CKAP2P1,
SLC25A38P1, PPP1R26P2, RP13-130D24.1, RP11-98P2.1, RP11-160H12.3, DDX6P2, RP11-15H7.2, RP11-28O3.1, KRTAP5-5, SIGLEC21P, RP11-72M10.8, OR7D1P, AC007551.2, RP11-294C11.8, OR11H6, AC009518.2, OR14C36, DUX4L19, RP11-270M14.1, OPN1MW, CFAP46, KRT76, TNRC18P3, ZNF33CP, TWIST1,
SPATA31C1, RAET1E, TEX101, KB-1980E6.2, SLC9A4, GSDMA, PNPLA1, DYNC2LI1, GALR1, UGT1A10, FRMPD2B, UBASH3A, TGFA, MFSD2B, C4orf36, AC008686.1, TSSK1A, HMGB1P8, FAM90A24, RP11-334E6.2, PSG6, ARSK, AP003068.18, PRKD3, MPZL3,
RPS11P6, RNF212, SDR42E1, OTOA, IFT20, SLC26A8, SWSAP1, CFAP74, ZCWPW2, CNBD2, IKBKE, TULP2, RIMKLBP2, DDX25, SPC25, ACBD7, AP1S3, POLN, RP11-386I23.1, FCGR3B, MS4A4E, NIBAN3, CIROZ, RP3-499B10.3, MZB1,
GCM1, CASP8, ABCC2, IL1R2, PLEKHD1, MDS2, C12orf76, SEC14L6, KCNC2, MUC20P1, TYW5, NFKBIB, ANKMY1, FBXO24, AMDHD1, RPS6KA5, MROH8, LRTOMT, ZNF253, NTRK3, TSPAN19, KCNJ10, RP11-212P7.1, CXCL16, SLC7A14,
SLC38A11, ZNF585A, CD101, GALK2, TREM1, PRDM7, DCDC1, PSTPIP1, P2RX3, VRK2, SMCR8, TMEM191C, CAMK1G, ADH4, SMOX, AP1G1, SLIRP, EMC4, GCNT3, NOS2P3, TAOK2, CCDC125, ZNF765, MPPED1, RP11-526A4.1,
BRPF1, SLC51A, APOBEC3G, MMP8, KIF18B, CEP41, GPN2, RAP1GAP, KRT15, TNFRSF9, MAP1LC3C, CTD-3105H18.18, MAGIX, TENM1, ABC7-42404400C24.1, STAP2, ST7L, NEIL3, MUC13, ATP10B, C16orf95, SGK3, RP11-586D19.1, ARHGEF39, SANBR,
ZNF556, MGMT, ZNF724, CTRL, CACNA1A, INIP, MRI1, CEP76, BMP8B, PRELID3A, SLC16A2, SLC36A4, ZNF677, TSSC2, LIMK1, TRIQK, HLA-DQB1, GMIP, SCNN1A, RP11-345J4.3, HDDC3, CC2D1A, TONSL, RP11-451G4.2, ADARB1,
MANSC1, SLC35E3, DCAF16, ANKRD36B, CDH15, CINP, RP11-484L7.2, GSG1, LY75-CD302, FRMPD1, IL7R, SDCCAG8, C16orf89, HERPUD2, ZNF687, C21orf58, NAV3, PPP6C, CNTN1, USP54, DAB1, SIGLEC14, ZNF486, TAF8, COQ7,
MKRN1, THADA, TSPEAR, PROSER3, DLGAP1, C1orf216, DUSP19, ZFP64, SIPA1L3, HK3, PSMD12, PLD6, ASF1B, TMEM68, CD40, USP33, GIMAP2, REXO1L1P, TSR3, PSD4, YRDC, WSCD1, SLC19A3, SLC25A10, ISG20
